# HS172T

Organism: Homo sapiens
Source: Harmonizome dataset CCLE Cell Line Gene CNV Profiles
Set type: cell line
Association: gene-cell line associations by copy number variation of gene across cell lines
Measurement: copy number variation by microarray

High copy number (5):
ENOX1 FAM86B2 OTUD7A CTNND2 LOC100506990

Low copy number (47):
TMEM242 HTR3C HNMT SCGN IMPA2 GALNT14 LEPR LEPROT TAS2R19 WNT5B TTC7B N4BP2 KCNC4 EPHX2 IFT140 LOC388692 KCNK9 ACOT9 COL27A1 TELO2 CCR6 PIEZO1 KIFC3 SLC39A14 SORCS2
HS1BP3 CUX1 TANC1 LGALS9B KSR1 ACOXL LPP IGSF9B ETS1 B4GALNT3 BORCS5 NINJ2 MGAT5 CWF19L2 STMND1 MYO5B FCGR1CP PRH1-PRR4 CCDC74B MED15P9 LOC645166 PDE9A
